# mmu-miR-219b-5p

Organism: Mus musculus
Source: DIANA-TarBase v9

Targets supported by HITS-CLIP (15):
- Med28 (mediator complex subunit 28)
- Uhmk1 (U2AF homology motif (UHM) kinase 1)
- Rundc1 (RUN domain containing 1)
- Arpc4 (actin related protein 2/3 complex, subunit 4)
- S1pr3 (sphingosine-1-phosphate receptor 3)
- Actb (actin, beta)
- Prrc2b (proline-rich coiled-coil 2B)
- Arhgap35 (Rho GTPase activating protein 35)
- Tmem59 (transmembrane protein 59)
- Bach2 (BTB and CNC homology, basic leucine zipper transcription factor 2)
- Sephs1 (selenophosphate synthetase 1)
- Lta4h (leukotriene A4 hydrolase)
- Iqgap1 (IQ motif containing GTPase activating protein 1)
- Ap1g1 (adaptor protein complex AP-1, gamma 1 subunit)
- Zfp217 (zinc finger protein 217)
